# positive regulation of cell size

Organism: Canis lupus familiaris
Source: Gene Ontology annotations
Aspect: biological process
Evidence codes: IEA electronic annotation

Any process that increases cell size.

Genes annotated directly (2):
- PRR16 (proline rich 16): involved in, IEA
- EDN1 (endothelin 1): involved in, IEA

Identifier: GO:0045793
Synonyms: up regulation of cell size; up-regulation of cell size; upregulation of cell size
Parent terms: is a regulation of cell size
